mismatch repair cancer syndrome
Homo sapiens, Alliance of Genome Resources disease annotations

A syndrome characterized by predisposition for development of a broad spectrum of malignancies during childhood, including mainly brain, hematological and gastrointestinal cancers that has material basis in homozygous or compound heterozygous mutation in the mismatch repair genes MLH1, MSH2, MSH6, or PMS2 on chromosomes 3p22.2, 2p21-p16, 2p16.3, and 7p22.1, respectively.

Identifier: DOID:0112182
Synonyms: childhood cancer syndrome; CMMRDS; CMMR-D syndrome; CNS tumors with Familial polyposis of the colon; CONSTITUTIONAL MISMATCH REPAIR DEFICIENCY SYNDROME; mismatch repair cancer syndromes
Parent terms: is a autosomal recessive disease; is a Hereditary Neoplastic Syndromes; is a Brain Neoplasms; is a Colorectal Neoplasms
Evidence codes: IAGP association of genotype and phenotype; IEA electronic annotation

Associated genes (12):
- PMS2 (PMS1 homolog 2, mismatch repair system component): implicated, IAGP
- MSH6 (mutS homolog 6): implicated via orthology, IEA based on MSH6 (Sce) | implicated, IAGP
- MLH1 (mutL homolog 1): implicated, IAGP
- SLC22A9 (solute carrier family 22 member 9): implicated, IAGP PMID:28218421
- POLE (DNA polymerase epsilon, catalytic subunit): implicated, IAGP PMID:28218421
- TFDP1 (transcription factor Dp-1): implicated, IAGP PMID:28218421
- TAF1B (TATA-box binding protein associated factor, RNA polymerase I subunit B): implicated, IAGP PMID:28218421
- TP53 (tumor protein p53): implicated, IAGP PMID:28218421
- RNASET2 (ribonuclease T2): implicated, IAGP PMID:28218421
- ASTE1 (asteroid structure-specific endonuclease 1): implicated, IAGP PMID:28218421
- TGFBR2 (transforming growth factor beta receptor 2): implicated, IAGP PMID:28218421
- MSH2 (mutS homolog 2): implicated, IAGP
